Organism: Homo sapiens
Source: Harmonizome dataset CCLE Cell Line Gene Expression Profiles
Set type: cell line
Association: gene-cell line associations by differential expression of gene across cell lines
Measurement: gene expression by microarray

High expression (239):
OR10A3, CCIN, SNX9, PLPP3, TRH, MCHR2, PRG4, SNED1, ADCY4, PCOLCE2, ADAMTSL1, ANXA2P1, CMKLR1, ANPEP, CLMP, PRRX2, DCN, PLCD1, COL6A1, PODNL1, PI16, LPAR1, GLT8D1, SCFD2, GREM2,
PENK, LRRN4CL, HSPB7, KY, LOC100130964, RABGAP1, TBC1D19, MOXD1, SLIT3, MASP1, MXRA8, CD248, NFATC4, TRAV12-1, ACAN, SBSN, FBN1, MEOX2, RNH1, CXCL12, CTSK, TWIST2, MIR31HG, XCR1, WNT2,
COMP, LOC145845, CHI3L1, ENG, CDH11, SEC24D, VSTM4, TMEM119, LOC145783, ARSB, ABI3BP, OMD, ASPN, CRLF1, SH3GL1, SERTAD2, SFRP2, MFAP5, MRGPRF, PCDH18, KRTAP1-1, SNX21, VASN, SFRP4, RABGEF1,
NPHP3-AS1, MS4A6E, BMERB1, NFIX, XG, SLC14A1, CYP11B1, COL6A2, DOCK5, ISLR, COL1A2, MMP19, BMP15, IFNA16, NKAPL, ELN, RCN3, GAL3ST4, SOCS5, ADAMTS2, TMEM204, SYNC, COPZ2, FHL1, NLRP10,
MEDAG, BGN, APPL2, LMNA, PRRX1, TBCK, RAB23, TPM4, PLAC9, FN3K, FAM20A, PMCHL1, KRTAP1-5, GRM6, HSPB6, OLFML3, OLFML1, LOX, OLFML2B, ANKRD35, MMP2, GJD3, ATP10A, PTX3, RARG,
CCN5, CEMIP, KIAA0825, LINC00619, LOC100507165, CNGA3, VEGFC, LTBP2, DGKI, CYB5R3, MN1, PRELP, PLA2G5, SH3BGRL3, SPATA19, PRPH2, ADAM33, OR5P2, TBX15, FN1, KRT3, HAS2, CYTL1, PODN, COL6A3,
STMN2, EPHA5, LINC00293, DCSTAMP, RBP4, OR2J3, ITGBL1, CCDC80, ACTC1, GPR68, NAALADL1, HTR7P1, RECK, ADAM12, NFIC, RGN, MYOC, PTGIS, NGEF, SMIM43, SCARA3, MEGF6, BEND6, ATOH8, POSTN,
HTRA4, FRMD6, CCDC92, UTP25, TIMP3, OGN, ESM1, EBF2, AK1, KAZALD1, OLIG3, EHD2, BDKRB1, VGLL3, CALHM2, PDIA5, RNASE11, SGTB, KCNS2, CAVIN3, TEK, RBPJ, DOK5, TIMP1, ITGA11,
FGF7, LUM, SORBS3, CMKLR2, NXNL2, TAS2R3, FBLN1, EFEMP2, SEC31A, ADAMTS1, SHISAL1, PDGFRA, PLIN3, CACNA1C, UBE2Q2, TAS2R9, SSC5D, HHIP, COL14A1, SCUBE3, PLA2R1, KRTAP8-1, KRTAP4-7, LINC00242, LRRC32,
LRP1, NPHP3, KCNK2, DYNLT5, RTN4, FCRLB, SGCB, NTAN1, NTN3, CLEC3B, TOR1B, LOC100506834, SVEP1, SULF1

Low expression (181):
DEFB1 FKBP6 SYNGR2 RNF44 TRAV8-1 CACNG2 CPNE6 LSM14B H2BW2 PFDN6 LOC100507033 CIPC ZDHHC8BP H2AC4 LY6G6E IGHV3-72 LYLDT1 PPAT LMNTD2 TPD52 SIRPB2 NEURL4 WDR97 LOC100506459 FUT1
TBC1D22B MAPK8 ELOA2 CRTAC1 FLJ45513 H4C7 CNOT6 ZC3H8 ZBTB39 GTF2E1 LRIT1 HES6 PDE6A POU3F3 CFAP100 STMN4 FBXL13 GUSBP11 TMEM86B DNAH11 IRGQ FAM186A MARS2 TRIT1 TMPRSS2
CST8 COX7C PPP1R13B RSPO3 TFRC FOXJ3 TYROBP GABRA3 CCNT1 AKAP1 HPN IPMK DDX18 GUCY1A2 DCAF7 TM7SF2 EXOSC5 SMG7 LOC100147773 GPBP1L1 C5orf22 ERCC6L2 USF1 LIME1 MRPS5
TPPP BTC MTFP1 UPF3B TAF4 MTF2 MLLT6 ANKRD13B SLC6A11 RAD9A CYRIB PRUNE1 JPT2 MAG COX6C CLCN1 KIF13B SIGLEC10 CIMIP2C SNHG20 CSTL1 RBM33 MIF APOBEC4 TTC23L
DHTKD1 POU2F1 GPR20 FAM199X POLR1B ZBTB33 KIF26A BAIAP3 TRIM33 LY86-AS1 RPL11 RMND5A CD7 NLRP12 ATL2 ZNF142 DHRS13 SNAPC5 SELENOI YRDC TLX3 SLC32A1 RCC1 DPH2 PARD6A
CNNM3 PIGA RAB6A KCNJ14 HMGCS1 PAPOLG CDC42SE2 SH2B2 POLR2H ALB SFXN4 GPX5 RBM15 FAM171A2 CHKA FAU RBBP4 RCC2 RPS21 RPS24 LOC100505650 ZNF33A PCDHB12 GRB7 KHDC3L
KDM3A LRPPRC CCDC138 ZNF775 TSEN54 ADGRF2P ZNF609 HELZ DHX35 BAZ2A ISL2 CHD7 KLHL8 GCLC TAF4B MCM3AP-AS1 APH1A AFMID USP37 SPMIP6 HLA-DMB FOXP4 PNN PUM2 CNGA4
PIM3 DNAH17 DHCR7 TRIM14 SCARB1 TGIF2

Set: HS839T
